Organism: Homo sapiens
Source: Enrichr library PFOCR Pathways 2023
Set type: genes read from a pathway figure of a published paper
Resource: https://pfocr.wikipathways.org/

Genes (42):
- AKT1 (AKT serine/threonine kinase 1)
- BCL6 (BCL6 transcription repressor)
- BMF (Bcl2 modifying factor)
- C1S (complement C1s)
- C1S1
- C1S2
- C2 (complement C2)
- C4A (complement C4A (Chido/Rodgers blood group))
- C4B (complement C4B (Chido/Rodgers blood group))
- CCL3 (C-C motif chemokine ligand 3)
- CCL7 (C-C motif chemokine ligand 7)
- CCR2 (C-C motif chemokine receptor 2)
- CCR3 (C-C motif chemokine receptor 3)
- CD14 (CD14 molecule)
- CSF3R (colony stimulating factor 3 receptor)
- CTSS (cathepsin S)
- CXCL10 (C-X-C motif chemokine ligand 10)
- DDB2 (damage specific DNA binding protein 2)
- FOS (Fos proto-oncogene, AP-1 transcription factor subunit)
- FYN (FYN proto-oncogene, Src family tyrosine kinase)
- GBP1 (guanylate binding protein 1)
- GBP2 (guanylate binding protein 2)
- GCH1 (GTP cyclohydrolase 1)
- GHR (growth hormone receptor)
- GRK4 (G protein-coupled receptor kinase 4)
- H2-T-PS
- H2-T23
- HLA-E (major histocompatibility complex, class I, E)
- IDO1 (indoleamine 2,3-dioxygenase 1)
- IL4R (interleukin 4 receptor)
- IL7 (interleukin 7)
- IRF7 (interferon regulatory factor 7)
- LIFR (LIF receptor subunit alpha)
- LYN (LYN proto-oncogene, Src family tyrosine kinase)
- MX1 (MX dynamin like GTPase 1)
- OSMR (oncostatin M receptor)
- PIM1 (Pim-1 proto-oncogene, serine/threonine kinase)
- PSMB9 (proteasome 20S subunit beta 9)
- PVR (PVR cell adhesion molecule)
- SRC (SRC proto-oncogene, non-receptor tyrosine kinase)
- TAP2 (transporter 2, ATP binding cassette subfamily B member)
- TGFB2 (transforming growth factor beta 2)

Set: PMC6195682 F4
Study: PMC6195682
